Organism: Schizosaccharomyces pombe
Source: PomBase single-locus phenotype annotations

Genes whose perturbation gives this phenotype (4):
- caf1 (CCR4-NOT core DEDD family RNase subunit Caf1): caf1delta (deletion, Chromatin immunoprecipitation experiment) PMID:37279920
- ccp1 (CENP-A histone disassembly chaperone Ccp1): ccp1delta (deletion, Chromatin immunoprecipitation experiment) PMID:29899117
- mot2 (CCR4-Not complex subunit Mot2): mot2delta (deletion, Chromatin immunoprecipitation experiment) PMID:37279920
- spt16 (histone H2A-H2B chaperone, FACT complex subunit Spt16): spt16-1 (unknown, Knockdown, reporter gene assay) PMID:34731638

Phenotype: decreased spatial extent of subtelomeric heterochromatin assembly
A cellular process phenotype observed in the vegetative growth phase of the life cycle in which heterochromatin is assembled over a smaller portion of the subtelomeric region of the chromosome than normal.
Identifier: FYPO:0007480
Synonyms: decreased spatial extent of heterochromatin assembly at subtelomere; decreased spatial extent of subtelomeric heterochromatin assembly during vegetative growth; decreased spatial extent of subtelomeric heterochromatin formation; reduced spatial extent of subtelomeric heterochromatin assembly
Parent terms: is a decreased spatial extent of heterochromatin assembly
